Organism: Candida albicans SC5314
Source: Gene Ontology annotations
Aspect: biological process
Evidence codes: IEA electronic annotation

Genes annotated directly: acts upstream of or within, IEA (5):
- NUF2 (kinetochore-associated Ndc80 complex subunit)
- CAALFM_CR02680WA (kinetochore-associated Ndc80 complex subunit)
- STU2
- CDC5 (polo kinase)
- KAR3 (Kar3p)

GO term: meiotic centromere clustering
The process by which centromeres/kinetochores attach to and migrate along microtubules to become localized to clusters at the spindle pole body during a meiotic prometaphase I.
Identifier: GO:1990571
Synonyms: centromere clustering during meiosis; homologous chromosome movement towards spindle pole in meiosis I prometaphase
Parent terms: is a meiotic chromosome movement towards spindle pole; is a chromosome organization involved in meiotic cell cycle; is a centromere clustering
